RNA polymerase II general transcription initiation factor activity
Dictyostelium discoideum, Gene Ontology annotations

A general transcription initiation factor activity that contributes to transcription start site selection and transcription initiation of genes transcribed by RNA polymerase II. The general transcription factors for RNA polymerase II include TFIIB, TFIID, TFIIE, TFIIF, TFIIH and TATA-binding protein (TBP). In most species, RNA polymerase II transcribes all messenger RNAs (mRNAs), most untranslated regulatory RNAs, the majority of the snoRNAs, four of the five snRNAs (U1, U2, U4, and U5), and other small noncoding RNAs. For some small RNAs there is variability between species as to whether it is transcribed by RNA polymerase II or RNA polymerase III. However there are also rare exceptions, such as Trypanosoma brucei, where RNA polymerase I transcribes certain mRNAs in addition to its normal role in rRNA transcription.

Identifier: GO:0016251
Synonyms: basal RNA polymerase II transcription factor activity; general RNA polymerase II transcription factor activity; GTF2 activity
Parent terms: is a general transcription initiation factor activity
Aspect: molecular function
Evidence codes: IBA biological aspect of ancestor; IEA electronic annotation

Genes annotated directly (2):
- taf1 (HAF group protein): enables, IEA; IBA
- taf6 (TATA-binding protein-associated-factor): contributes to, IBA | enables, IEA

Genes annotated directly: enables, IBA (10):
- dr1 (hypothetical protein)
- drap1 (hypothetical protein)
- gtf2a2 (transcription factor IIA, small chain)
- gtf2b (transcription initiation factor IIB)
- gtf2e2 (transcription initiation factor IIE subunit beta)
- gtf2f1 (transcription initiation factor IIF subunit alpha)
- gtf2h2 (TFIIH subunit)
- gtf2h3 (general transcription factor IIH, polypeptide 3)
- gtf2h4 (TFIIH subunit)
- tbpA (TATA-binding protein)

Genes annotated directly: contributes to, IBA (6):
DDB_G0279179 taf9 taf5 taf11 taf2 taf7
